# MP_ABNORMAL_CHORION_MORPHOLOGY

Organism: Mus musculus
Source: MSigDB 2026.2.Mm, Mammalian Phenotype Ontology

any structural anomaly of the outermost extraembryonic membrane

Members (71):
Ascl2, Med23, Arhgef7, Acvr1, Gtpbp3, Snai1, Spint1, Supt3, Bmp2, Hsp90b1, Enpp2, Fgfr1, Bptf, Myc, Cnot4, Coq4, Tsix, Lin9, Gcm1, Bmp4, Elf5, Notch2, Gjb3, Smad1, Rab21,
Wrap53, Ddx42, Hsd17b12, Suz12, Commd1, Fosl1, Nrbp1, Timmdc1, Crb2, Ccn1, Esrrb, Dnmt3l, G6pdx, Gm42742, Bcas3, Hnf4a, Pnpla6, Nhlrc2, Pparg, Armh3, Dpm1, Gnpnat1, Nr6a1, Cubn, H13,
Arnt, Wnt3, Erf, Fgf8, Rbm14, Zfp568, Ss18, Pitrm1, Mtch2, Smad2, Bap1, Bcl9l, Elavl1, Hand1, Setd5, Taf13, Dab2, Wnt7b, Cripto, Crls1, Abi1

Exact source: MP:0002836
